Gene set: PRDM5
Organism: Mus musculus
Source: Enrichr library JASPAR PWM Mouse 2025
Set type: genes with a predicted binding motif of a transcription factor near the promoter
Resource: https://jaspar.elixir.no/

Genes (2499):
Zfand3, Ptbp2, Agbl4, Ppard, Bicral, Il22ra2, Or2b11, Nccrp1, Ccdc51, B3gat2, Jmjd6, Cebpg, Nudt16, Lect2, Fbxl15, Acod1, Rgl3, Apoc3, Azgp1, Acot4, Cd209b, Tyms, Chrnb1, Ift52, Trim69,
Ddost, Phf6, Copb1, Catsper1, DEFB132, Ppip5k1, Lman2l, Ripply3, Rnf133, Vstm4, Or2h1, SLC60A2, Frat1, Tbata, Triml2, Or52n4, RSPH3, Atp2a1, Coq8a, Krt16, Or2w3, Prdm12, Manf, Neurod4, Lgals4,
Kbtbd4, Rreb1, Sult2b1, Pik3r5, Xab2, Kars1, Cldn19, Hspb7, Krtap11-1, Pcnp, Adrm1, Samd14, Ndufaf6, Fxyd3, Mcam, Or1q1, Spint4, Igip, Pkd2l1, Zfp385c, ZNF561, ZNF791, Cox5b, Gltp, Tmprss4,
Csrp1, Fam13c, Gdpd3, Ccdc83, Tex35, OR7G2, Pglyrp2, Spop, Gtf2ird1, Gapdh, Pbx2, Rbm15, Basp1, Krit1, Sod1, Epx, Sdr42e2, Ets1, Itih1, Dnajc10, Hrk, Tsen15, Ywhag, Smco3, Txndc15,
CCL21, Lrrn3, Erfe, Selenof, Fuca1, Heatr4, Etnk2, Catsper3, Ccdc167, Btbd3, Cthrc1, Lrrk2, CLDN34, Arsk, Thnsl1, Fbxl4, Vdr, Gpsm1, Gstm1, Dab2ip, Or2ag2, Icmt, Vpreb1a, Vpreb3, Cenatac,
Foxd4, Acaa1a, Chst4, TNFAIP8L2-SCNM1, Adamts10, Scel, Ngf, Cgref1, Mgam2-ps, Creb3l4, Tnk2, Abhd18, Actl7b, Izumo3, Snap29, Pvalb, Renbp, Fam220a, Mycbp2, Mtmr2, Fam81a, Bpifa1, Fkbp2, Plekhm3, Scamp4,
Arid4b, OR5T2, Serping1, EIF2S3B, Pdzd2, Mettl23, Dll3, Il17f, Zfp523, Tle3, PNMA6F, SERPINB3, Psat1, Htr2c, Asb7, Slc6a7, Smim33, Mex3a, Tmem35a, Sart3, Stmn4, Ccdc80, Pinx1, Pcdhga5, Itga5,
Acp5, Syt12, Lmtk3, Csnk2b, Six4, Foxq1, Zc2hc1c, Asf1a, Cldn12, Or4c15, Slc38a11, C1qtnf5, Ncs1, Ccl27a, Dync1h1, Emb, Ngb, Cldn20, Fam229a, Slco4a1, Tmem235, Emc10, Ints11, Mettl1, Pabpn1l,
Trpc4, Or10w1, Map1lc3a, Wdr83, Gusb, Cyp2s1, ZNF233, OR52E6, Smc4, Phkg2, Mis12, Igsf9b, Hsdl2, Zglp1, Rnase12, Atad2b, Pcdh17, Npdc1, Smad3, Dlc1, Ndufb11, Mrpl49, Afap1l2, Ttc21a, Prg2,
Dtd2, Lhfpl6, Slc17a4, Stxbp6, Hnrnpll, Padi1, Eif3j1, Ppme1, Ptpn23, Mapre2, Ubap2l, Il11ra1, Ncbp2, Fam227b, Stau2, Ppp1cb, Pth2, Casp1, Lix1l, Pde2a, Cops7b, Ggt6, Tnnc2, Lrrc15, Dcc,
Palm3, Mrps31, Pdgfc, Znhit6, Myf5, Cox6b2, Drg2, Il11, ZNF429, Wdr82, Sult2a1, Fxyd2, Creg2, Ptx3, Pbld1, Haus5, Adcy6, Trmt44, Isoc1, GOLGA8G, Spag6, OR10AG1, Akr1b10, Lrrc23, Xpo4,
Crispld1, Lmod2, DEFB131B, Tomm40, Sting1, Thumpd2, Pcyox1, Gatad2b, Tyrobp, Dgkk, Col1a1, Tigar, Ptbp1, Prss56, Klhl18, Lep, Oas1b, Ring1, Pram1, Or5b12, Ebi3, Gpr82, Ly6g5c, Rsf1, Dram2,
Srcin1, Mical3, Atpsckmt, Trem2, Lap3, Cabp2, Skic8, OR7E24, OR14A2, Cryba1, P2rx5, Orc5, H4C15, Cox4i2, Hs2st1, Akap14, Hmgcll1, Alox12b, Taf7, Kcnh7, Cd200r1, Tfpt, Gabrp, Ubqln2, Atp2b4,
Atp2c1, Frmpd3, Prdm16, Chek2, Lmbrd2, Ap1g2, Nme2, Ankrd27, Tmod4, Capn3, Kif13a, Or4s2, Abhd6, Slc25a40, Syndig1, Vta1, Drc11, Slc15a1, Agk, Atp6v0b, Cacng8, Yju2b, St3gal6, Smox, Meaf6,
Pip5k1a, Plekhm2, Defa6, Sbk3, Gabpa, Sf1, Cacna1c, Ggps1, Ntng2, Osbpl9, Ubxn1, TAS2R10, CST9L, Or5au1, Cdk5rap3, Bbs12, Rbfox1, Pcsk1, DEFB118, L3mbtl1, Aadacl3, Pla2g4c, Atp6ap1, Polr2b, Atp5mc2,
Iah1, Auts2, OR5P2, Ntpcr, Cd2bp2, Kcnj5, Tbc1d5, Tle7, Mylk2, Prph2, Gimap5, Rnf183, Rab18, SFTPA2, Plek2, Prnp, Shisal1, Mb, Hunk, Or3a1, Epsti1, Hdac8, Cfap70, Trim46, Chtf18,
Idh3b, Btla, Mogat1, Acot8, Ddah2, Dok1, Tars1, Ints3, Rgs8, Cyp4x1, Dnajb7, Kazn, Asb16, Lrrc3b, Mmp14, Gbp4, Spx, Trim42, Has2, Rhoj, L1cam, Mageb5, Tspan6, Amdhd1, Hid1,
Prrt1, Pkmyt1, Mrpl44, Ankrd13a, Mageb2, Vav3, Osbpl5, Lrrc42, Ninj1, Oxnad1, Prkag2, Cers6, Sox11, Nkrf, Hemgn, Eva1b, Calm3, FAM90A19, Cxcl10, Hoxc6, Cwc15, Ggct, Arel1, CYP4F8, Ncbp2as2,
Lrrc51, Apoe, ZNF892, Mzf1, Slc6a20b, Ssh2, Zfp62, Hivep1, Tll2, Sftpd, Nherf4, Aggf1, Parvb, Dtwd1, Orai1, Cct5, Plcxd1, Vma21, Kansl1, Zfta, Ly6l, Cln6, Glt1d1, Insrr, Sycp3,
Zfp12, Cfap119, LOC112694756, SERPINA1, Slc22a5, OR56B4, OR2T5, Srfbp1, Uxt, Ogfrl1, B3gnt8, Glipr1l1, Odaph, Muc5b, Mcm5, Rsu1, P4ha3, Zfpm1, Gpx3, Tprg1, MS4A6A, Lsm11, Tcaf1, Mchr1, Pitx2,
Arhgap8, Sord, Tmx4, SERPINB1, Acd, Imp4, Wipf3, Etv2, Kcnc3, Fbxo38, Grm5, Spz1, Morf4l1, Ildr2, Polr2f, Hcar1, Metap2, Tspan3, Pcyox1l, Cd2, Tsc1, Plp2, Wnt6, Thoc2, Fbxl2,
Tcea2, Cep126, Btg4, Iapp, Ier5, Mia, Slc19a1, Abcg5, Abcb1b, Or51q1, Kif11, Flnb, Wdr73, Lhx6, Akap17a, Trim5, Tmc7, Fgfr1, Lins1, Slpi, Ranbp3, Ms4a1, Nup50, Stpg3, Tac4,
Foxr2, Cel, Pard6b, CCL4L2, Ahrr, Mocos, Postn, Fbxw11, Dgka, Ifi211, Glyatl3, RNASET2, Mpg, Pim2, Kcns1, Fmo4, Mpp2, Chia1, Notch2, Tex51, Matcap2, Or5v1, Jrkl, Ppp2r1a, Sost,
Catsper4, Adamts6, Tex26, Gpc6, Gli1, Desi2, Clip2, Aldoc, Scarb2, Psmc4, Rassf9, Sos1, Ebf1, Sco2, Teddm1a, Mul1, Rarres2, Elf4, Pcsk4, Tro, Upf2, Or13a1, Gramd1b, Auh, Senp2,
Or2a14, Tmtc2, Ptprb, Dydc1, Golga7, Fbln7, Anks1, Or1m1, Nr1h3, Prl, Crlf3, Mgat4d, Ccdc12, Ppic, Rai14, Zyx, Fam229b, Smim14, Ugt3a2, Rabgef1, Tmem225, Rpl7a, Cryga, Tbl1xr1, Kcng1,
Ccdc196, Usp50, Npas4, Hsf2bp, Asb1, Ubtf, RBMXL3, Plcb3, Ptges3l, Agtr1a, Npb, Aldh3b2, Chic1, Clec10a, Itga2b, Atg4a, Satb2, Scn1b, Hdac7, Lsr, Tekt5, Trim23, Mdga1, Gpr152, Wnk4,
Lemd3, KRTAP4-3, Itgae, Fam184b, MORC2, Pdpk1, Btrc, Nqo2, Coasy, Acta1, Erc2, Cmya5, Atp8b2, Ccdc54, Olig2, Saxo1, Mipep, Ikbkg, Elp6, Rpl19, Champ1, Tmem213, Srsf9, Ccdc27, H2aj,
OR8G5, Rtn1, Cped1, Flt3l, Pglyrp4, Or56b2, B3galt1, Acot1, Ace, Sc5d, Kat2a, Aifm2, Npy, Cdk8, Hey2, Stard3, Zc4h2, Scarf1, Ccr6, Parp14, Mlycd, Ier3, Ptk6, Crh, Ccl28,
Chst10, Otx2, Nxph2, Yipf3, Ttpal, Or5d3, Gpr33, Naa10, Padi2, RBMY1D, Serpinb9, Plin1, Rnf11, Cdh19, Has3, Grifin, Ttc14, Garin5b, Plxna2, Tspyl2, Lrpap1, Dnai1, Ptrh2, Maged2, Tnfrsf21,
Pebp4, Rassf6, OR4C46, TP53BP2, Mks1, Plekhf1, Lypd5, Zfp335, Ufc1, Cyp17a1, Tgfb3, Or9i1, Actbl2, Pop7, Med24, P2ry4, Tfpi, SLFN12L, Zkscan1, Tinagl1, Smim24, Trim47, Borcs6, Pdk2, Susd6,
OR2AJ1, Camk2n1, BUB1B-PAK6, Anpep, Scrt2, Krt9, SERPINA3, Mrps23, Rab13, Myrfl, Baiap2, Colec12, Col6a3, Snrpd3, Dgkd, Prpf40a, Metrnl, Nfe2l1, Acrbp, Ift70b, Ccnd1, Tox4, Or5an1, Rsph9, Sema3g,
Rgs18, Dsg1a, Cxcl13, Birc6, Ca3, Larp7, Pld5, Kcnn3, Kcnj4, Pitrm1, Derl3, Myf6, Lin7a, Ncaph, INS, Psmc3, Rbbp8, AU040320, Cda, Sgpl1, Slc52a3, Cdc73, Optc, Terb1, F7,
Nrk, Ccr1, Gorasp1, Igflr1, Arhgef28, Shroom4, Usp36, Dctn6, Tnfaip8l2, Sptbn2, Nkiras2, Wnt8b, Tmem106c, Tnf, Pnma2, Eef1g, Rsrc1, Aup1, Psmb10, Olfml2b, Prop1, Trim41, Myl12b, Myo1a, Sp4,
Endov, Fat3, Tmem212, S100z, Or4b1, Tmem63c, Popdc1, Rbms1, Hook2, Cdk13, Smad5, Chd3, Tmem170, Nlrp4e, Slc9c1, Plekhg6, Robo3, Cdk5rap2, Rgs3, Prrc2b, Slc35b3, Slc1a4, Sp8, Krtap5-2, Kcnh5,
Csnk1e, Gal3st3, Ap1m2, Rab25, Cxcl3, Plvap, Ppp1r14b, Rpl29, Idi2, Gng3, Hspa1l, Spart, Far2, Prkd2, Ccdc146, Gas2l2, Glmp, Adam21, Tatdn3, Gfus, Cep55, Jakmip1, Atp1a4, Ube2e3, Chrna5,
SPATA31F1, Scnn1b, Ctxnd1, Lrrc69, Pgm2, Cfap74, Prr32, Lhpp, ATP5MGL, Cd209a, PPP1R2B, Ankle2, Cnga2, Mrc1, Ghsr, Atxn10, Dhrs7, Ldlrad4, Cdc34, Tmcc2, Ermap, Prkag1, Eif3e, Exoc7, Spam1,
Mss51, Acvr1b, Or9a2, Ifit1bl2, Grpel2, Cd1d1, Shox2, Map4k2, Svop, Mlxipl, Ucp2, Tex55, Ptn, Cdk2ap1, Atp5me, Tmem87b, Eno1, Camsap1, Cd48, Tcf21, Ccdc59, Pax9, Tspan7, Pcdhga8, Agpat3,
Pggt1b, Plaur, CCL23, Egfl7, Arhgap9, Nelfe, Emc4, OR2T7, Inka2, Dlx1, Ing3, Sh2d3c, Ccn6, Arhgap28, Usp27x, Tial1, Plscr1, Kif9, Zfp553, Rpl8, Ccdc71l, Pno1, Ccdc152, Arhgef7, DNAH7,
Cabp5, Sox14, Ros1, OR5H15, Baz2a, Hdgfl1, Nipsnap1, Gab3, Gprasp1, Emp3, Tlr2, Ptp4a3, Tacc1, Leng9, Sult1e1, Prkar2b, Nlrp1a, Evc2, Klf6, Fam120c, Pin4, Or51f1, Sptbn5, Asphd1, Slitrk1,
Esrra, Slc7a8, Tagln3, Zbtb6, Recql5, LOC107987479, Krt23, Dmap1, Sepsecs, OR2AP1, Anapc15, Kazald1, Zwint, Homer3, Abhd14b, Terf2ip, Nudcd3, Bdh2, Tmem141, Tcp11l1, Or52w1, Il22, ERVFRD-1, Ltb4r2, Cish,
PRR23B, Uck1, Kif2b, Hcfc1r1, Adarb2, Pepd, Zmat3, Or51g1, Il10, Sir2l1, Thrsp, Nprl3, Prss33, Sac3d1, Rexo2, Adcyap1r1, Flrt2, Foxj3, Kcnj9, Rab33a, Amh, Ca2, Hapln4, Stk10, Phf11,
Eeig1, Gjb1, Nfatc2, Ugt1a1, Ubxn2b, Mfsd8, Ppm1a, Myl12a, Lgi3, Pde3a, Or8b12, Nrxn1, Myo1f, Txn2, Tac1, Nap1l2, Slc16a8, Prss2, Slc27a1, Syn3, Hcls1, Tbca, Sec22b, Bcs1l, Pmepa1,
Slc12a6, Hrct1, Cdk1, Agap2, Prss36, Nipbl, Klk14, Hsd17b4, R3hdml, C1ra, Eno4, Lag3, Ttll4, Comtd1, Shisa7, Gtsf1l, Mrps25, Inpp5a, Epn1, Gjb3, Smoc1, Hcn3, OR4X2, Hddc2, Or2a5,
Duox1, Meig1, Ppp1r9b, Selenot, Phf19, LGALS7B, Cd52, Gzma, Arhgap1, Napsa, Cercam, Tceal7, Smarca1, Or2l13, Smap1, Calm1, Dhdh, Ddx18, Masp1, Ism1, Synj2bp, Sirpb1a, Apof, Rhbdl3, Krt12,
Tlx1, Rnpep, Lrrc3, Ubash3b, Or9k2, Tubb4b, Arid1b, Clec7a, Plod3, Bglap, Nmur1, Duoxa2, Glmn, Plscr4, Drd3, Med22, Bet1l, Rab8b, Ttll12, Rpl10l, Nhlh1, Thbs3, Edf1, Mien1, Cfap161,
Ephb1, Nanos3, Ddit4, Rimbp2, Ankrd13c, Btg1, C1qtnf3, Igf1r, Slc68a1, Kirrel1, Vdac2, Usp22, Git2, Taf7l, Nelfb, Tmem94, Edc4, Or52r1, Spaar, Dyrk4, Ccdc160, Adat3, H2al3, Eif3f, S100a2,
Hmox2, ZNF274, Scn2b, Krt34, Rab43, Armcx2, Lmnb2, Tpi1, Gmppa, ZNF831, Baiap3, Tspan32, CES3, Tshz2, Marf1, Otoa, Tgm6, Spata31h1, Scn10a, Csta1, Commd2, S100a9, Mrpl15, Lrrc4, Chrna4,
Ly6g6f, Palmd, Qrich2, CLEC4C, Iars1, Krt5, C1qa, TAS2R14, Rps6ka2, TAS2R3, Taf6l, Rnase1, Sptbn1, Gsr, Pyy, Hycc2, Kctd13, Ift38, Airim, Sh3bgrl, DCAF8L1, Def6, Hscb, Cdk2, Nnt,
Ube2k, MRFAP1L1, Crebl2, Vma22, Runx2, Rnf213, Siglec1, Ano1, Rgl2, Fcgrt, Spem2, Ap3m1, VN1R5, Ccl22, Txnrd1, Atosb, Trpc5, ZNF845, Tmigd1, Rps5, Ift25, Pgap3, Tns4, Gdpd5, SIAH1,
Carhsp1, Acap1, Eef1akmt3, Ptgir, Or10g9, Hpse, Btn2a2, Eme2, Cdkn2a, Slamf8, TAAR8, Pde6h, Percc1, Ric8a, Cep170b, Ky, Or4f17, Tubb4a, Alcam, Mmaa, ZNF286A, C1s1, RFPL4AL1, Lman2, Ess2,
SLCO6A1, Ifna7, Zic5, Ap2a2, Lrig3, Eif4a3, Sox3, Qtrt1, Prtn3, Ptpmt1, Tceal6, Dnajc13, Rbm17, Chrna10, Mycn, Rbms3, Colq, Ipo13, Ctxnd2, Rpusd2, Uqcrh, Mymk, Krt78, Ccl8, Ano3,
Or8k3, Mfap1a, Cpa4, Lyst, Iqsec3, Ugt1a7c, Foxp2, Dip2b, Cx3cr1, Pheta1, Mageb6-ps, Jag1, Trir, Gap43, Ifit3, Cpvl, Clstn1, Hspa1b, Cs, Grhl1, Fkbp1b, SLCO1A2, Tubg1, Catspere1, Cptp,
Bin2, Colgalt2, Msln, Vps37d, Or51b6, Hsd3b1, Pou2f1, OR52I1, Icam5, Tnni1, Unc93a, Fgf17, Pdcd4, Nlrp3, Tex46, Aldh3a1, Ppp1r14d, Ptpn4, Zfhx2, Prps1l1, Hnf1a, Tceal8, Pde6d, Erich6b, Mid2,
Meiosin, Siva1, Sympk, Tsc2, Ccdc61, Nhsl3, Phf8, Actrt1, Adcy5, Pnkd, Plppr3, Eddm13, CYP3A5, Eqtn, Dedd, Gbp2, Grb14, Tex19.1, Sobp, Nedd9, Nap1l5, Lrp12, Lhx9, Kcng4, Pm20d2,
Nefh, Stx1b, Slc2a6, Sgca, Slc8a2, Nlrp12, Mmp24, PCDH11Y, Nfkbia, Fxyd4, Parp3, Clip3, Igsf6, Gnb3, Potefam1, Gys1, Slco3a1, Esf1, B3gnt6, Prr14l, Ccdc33, Tspan10, Jph2, Asic3, Uchl3,
Fhad1, Fhip1b, Golt1a, Muc4, Dnajb6, Fpr2, Gml, Dctpp1, Erich5, CES2, Slc3a1, Angptl7, Ifi44, Clec4d, Mafb, Sh3d19, Clec9a, Trabd2b, PWWP4, Pm20d1, Nde1, Or13c3, Clec1b, Iffo1, Htd2,
Fth1, Ccdc124, ZNF34, Klk13, Cnksr1, Dppa5a, Nrtn, Mettl17, Camk1g, Sox5, Clec2d, Ttc4, Selenop, HBE1, Amotl1, Habp2, Nxpe2, B4galt4, Gopc, Dtymk, Cntn6, Trhde, OR11A1, Ciart, Lrig2,
Tsga10ip, Nptx1, OR8G3, Pcdhb5, Kbtbd7, Tmem114, Abca1, Ddr1, Efhb, Tssk3, Tmem45b, Rfpl4b, ALPP, Or5b3, Zbtb26, Trex2, Tmem132c, Bend3, Csnk1d, Clcc1, Asb17, Ncdn, Hoxd11, Dnajc4, DEFB129,
ZNF438, Abra, Ldhd, Kirrel2, Intu, Ylpm1, Ikzf4, Ndufb3, Zc3h10, Fam135b, Rpe65, Gpat3, Or10a2, Or5m11, Hnrnpa0, Cpt1b, LRRC37A2, Cygb, Serpina9, Thbd, Slc25a12, Exoc6b, Nars2, Ppt1, Mphosph10,
Hoxa9, Numa1, Col8a2, Ndufa13, Htra3, Cbx4, Sap30, Wsb1, Arhgap40, Syt17, Lpcat2, Psmb4, Nalf1, Ak9, OR2A1, Ramac, C4bp, Klhdc4, Col16a1, Cdadc1, Brd7, Celf4, Tstd1, Jpt2, Sgip1,
Cul3, Smyd5, Smim29, Mogat2, Gpx2, B4galnt1, Pcnx4, Kdm5b, Nudt4, Ciz1, Nf1, Atg4b, Dcaf10, Trim62, Arr3, Egr1, Csf2rb, Mrgprf, Nfatc4, Pmpcb, Max, Amph, Egfr, Chrm3, Uaca,
Gpr68, Foxb2, Bloc1s2, Or52b2, Tmem236, Snx20, Golga4, Tjap1, Gfi1b, Fus, Sec61g, Sema6c, Plac9, Capstert, Tesc, Skic2, Ski, Traip, Dph3, Insl6, Krt26, Ctcfl, Acvrl1, Tnnt1, Krt36, Gjd4,
Guca2b, Gnb5, Nthl1, Noa1, Ltb, Batf2, Mrps34, PRAMEF7, Mindy2, Entpd4, Rbm8a, Cbln3, Ube2r2, Scaf11, Ddx52, Emc7, Slc37a2, Ywhaz, Triml1, Ncf1, Hipk4, Irx5, Chadl, Lrp8, Cpa1,
Polr2d, Rbp4, Egln3, Adgrg5, Chchd5, Tmem190, Ptpra, Mphosph8, Cmklr1, CD8B2, Pear1, Kcnq4, Ltc4s, Spaca5, Pon2, DEFB105B, Negr1, UBE2L5, Igfals, TCL1B, Ccdc185, Cyyr1, Depdc7, Efcab12, Pih1d1, Slc45a1,
Orc4, Ddhd1, Ankrd1, Hoxc12, Washc3, Ptprn, Scube1, Rangrf, OR4A16, Msantd5, Agrp, Ctps2, Tmem234, Amhr2, ZNF160, Aoc1, LILRB5, Rraga, Mecom, Tspan33, Fcf1, Kcnh4, Med27, Naxd, Epcam,
Nr2e3, Smarcd1, Ndufs3, Brsk1, Ecel1, Tmt1b, Cept1, OR5K4, Ubr1, Pcdha4, Erich4, Septin1, Phgdh, Zfp407, OR8K5, Aqp9, Gbp6, Astn1, Rnf40, Adamtsl4, Slc51b, Homer1, Zmym6, G0s2, SPIN2B,
Lrrc58, Kcnk15, Tatdn2, Khnyn, Cst3, Rhbg, Mak16, Dync1li2, Txlng, Polr2c, Ttll8, Nat8, Slc25a38, Mrgprx1, Tusc1, Sphkap, Ear3, Fbf1, Garin5a, OR7G1, Camkk2, Ndufa12, Mapk9, Cfap68, Lrp2,
Ttc16, Fbxo24, Echdc2, Megf8, Slc16a9, Cdc14a, Fam185a, Il17rd, Ppp4r3c1, Emilin2, Ghrl, Crat, Alyref, Smyd1, Tube1, Deptor, Fam3a, Bex4, Ppp1r16a, Tmem40, Hif1a, Slc7a4, Wdfy1, Krt15, Arhgap32,
Npy5r, Exoc8, Cxcr3, Cldn8, Dio2, Tm4sf1, Apeh, Dvl3, Cx3cl1, Acot9, Ikzf2, CHD9NB, Mx1, Scgb1a1, Heca, Or5al1, Brd10, Nova2, H2bc4, B3galnt1, Ms4a8a, Dusp29, Aadacl4, Dkk3, Rgs21,
DEFB4B, OR4C6, Dmtf1, Slc38a8, Sall1, Krt32, Ccdc150, Dnajc8, Slamf6, Lrrc41, Cfap73, Htra4, Chst13, Tmc1, Rpp14, Ifnb1, Prr11, Chrdl2, Pirt, Dpep2, Fmnl3, Snrpe, Rpl12, Sema5b, Ucma,
Hlf, Rnf215, Lama4, Suco, Daam2, Wbp2, Limk1, Dmrt1, Lrrn4, Ago3, Prpf31, Mphosph6, Zfand1, Gatd1, Mdh1b, Fkbpl, Polr1d, Leprot, ZNF724, Slc9a1, Fbxw20, Dcstamp, Alpk2, Mfn1, Dcun1d1,
Tas2r142-ps5, Timm10b, Colec11, Pfdn1, Zfp775, Or52n5, Actr10, Itm2c, Fbln2, Osbpl8, Sstr4, Col4a6, Fam13a, Sapcd1, Gata1, Fastkd2, Dcaf5, Nkx6-1, Palb2, Smim23, Slc5a11, Ca13, Sf3a3, Itga3, Rin2,
Eva1a, Eif6, Frmd3, Foxm1, Bcl11b, Rab39b, Castor2, Dpagt1, Rora, Ska2, Kdr, Hexa, Rufy2, Mmgt1, Purb, Eid1, Ascl1, Dynlrb2, Adam30, Dgke, Dctn4, Ddx47, Obp2b, Pla2g2e, Plekhb1,
Tmbim1, Clns1a, Prdm5, Ces1g, Mypop, Qpct, Tbcb, Wasl, Brcc3, Nup37, Stac3, Gsdma, Adora1, Zfp704, Kcne2, Or10a3, Hrnr, Cyba, Rilpl2, Ndufaf5, Fancc, YAE1, Alg14, Heatr5a, Nfe2l3,
Ttc6, Kdm4d, H2ac4, Atp2c2, Fos, Mosmo, Pagr1a, Slc4a11, Trmt11, Pola2, Areg, Lrig1, Bsx, Rnf5, Lhfpl3, Lkaaear1, Vcpkmt, Nr2c1, C2cd3, Rpl35, Mindy4, Myod1, Ddx56, Or4d2, Rtl8c,
Myh7b, Kcnn2, Abcc12, OR5T3, Magea10, Slco4c1, SLFN11, Aamp, Nr2e1, Ncam2, Csk, Slc9a4, Nphs2, Raet1e, Ssbp2, Mpped2, Ak4, Cog1, Gabra3, Hey1, Zswim9, Vps26c, Rcl1, Skor2, Galnt18,
Commd10, Trim33, Uncx, Mia3, Pcsk5, Blmh, Aph1b, Meis2, Cst11, Hsd3b7, Snx11, Itpkc, Azin2, Sptlc3, Ctnnd1, Fam91a1, Pcp4, Cd163, OR1A2, Rtn4rl2, Mtcl3, Gkn1, Prrc2c, Itga2, Rundc1,
Snu13, Phc1, Them6, Psmd10, Ezr, Mrpl40, Aire, Hoxa3, Spi1, Ablim3, Adgrb1, Dhdds, Scarf2, Ramp3, Mrpl13, Prlhr, Fam221a, Cstb, Armc7, Ssx2ip, Mapk8ip3, Retnlb, Tex38, Tssk6, Btc,
Aasdh, Zfp609, Telo2, Ldhb, Rps6kb2, Akt1, Kank1, Mrm2, Fzd9, Apoa2, Pde4d, Prpf38a, Krt85, Glul, Rrp1b, Slc12a5, CYP4F12, Gpm6a, Rnf19a, Smim35, Rab34, Wdfy2, Masp2, Lrrc4b, KRT6C,
Tmem177, Dock3, Ndufs5, Zfp185, Ca14, Arl6ip6, Pou2f3, Krt27, Cdh22, Cacng7, Ido2, Exoc1l, Grk3, Il12rb2, Olfm4, VN1R4, Krt35, ZNF780A, Clca1, Minar1, Nod2, Phospho1, Macroh2a2, Ostm1, H1f2,
Inhca, Tfdp1, Zfp280d, Bcl2a1a, Trim3, Klk1, Traf7, OR14C36, Zswim3, Tex44, Selenbp1, Ttyh2, Ablim2, Zfp318, Igfn1, Slc26a6, Cks1b, Mesp1, Kiss1, Slc35f2, Ccdc201, Lmcd1, Rhno1, Or4k2, Csnk2a2,
Gsk3b, Ripk2, OR8H3, Lman1l, Frmd4b, Sdcbp, Mertk, Rps6kc1, Asb10, LY6S, Gadd45b, Cilp2, Tmem50b, MS4A4E, Slc39a14, Grin2d, KRTAP13-3, Or52n2, Ddi2, Cd151, Slc66a3, Sardh, Fblim1, Cmtm5, Atg4d,
Amn, Pcdh9, B2m, Prkcsh, Med28, Nsrp1, Reln, Itsn2, Ip6k3, Yjefn3, Fam219a, Sec11c, Sorcs3, Adprhl1, TCP10L, Klf5, Adam20, Syngap1, Sftpc, Clps, Bpnt1, Myo1e, Zcchc8, Xpc, Rpp25l,
Or51s1, Becn2, Tmub1, Atp1b2, Fmnl1, Phox2a, Sap30bp, Rhcg, Slc38a1, Sgk3, Gmnn, Tbx19, Or10q1, Pinlyp, Seh1l, Nkapl, Zfp711, Tomm40l, Syt1, Exph5, CYP2A7, Sec14l2, Pzp2, Klrc1, Hoxb13,
Or10c1, Tirap, Tpm2, Mthfsd, Nutf2, Lhx3, Pabpc6, Pcdhb4, Snx12, Rtn4, Fdxacb1, Setd4, Rrp15, Rtp3, Samd8, Hsd17b13, Kifc1, Lysmd1, Arhgef15, Sox1, Taldo1, Rock1, Idua, Zfp580, Tnik,
Gfm1, Ankef1, Tmem45a, Fut1, GRAPL, Ascc2, Nlrp6, Svs3a, Spag8, Ano6, Myo1g, Psmb9, KRTAP10-11, Sprtn, Bcl10, Acp2, Cox7a1, Rsph1, Sox4, Slc34a2, Zbbx, Slfnl1, Pa2g4, Grid2, Slc4a9,
Aspdh, Krt33a, Arhgef37, Pigc, Il15ra, Apol7a, Dhx34, Tshb, Nlrp9b, Ca10, Ttc7b, Mboat4, Hus1, Sp140, Iqgap1, Cdc5l, Celf3, SSX4B, Cep41, Lmx1b, ZNF236, Entpd8, Spry2, Mtmr11, Grwd1,
Edn1, Trim11, Dcbld1, Tmem252, Six2, Ptprs, Zbtb47, Stx4a, Hdac1, Pdzd8, Unc13a, Ap2a1, OR2AK2, Arhgap4, Gabbr1, Umodl1, Myoc, Klrb1, Coil, Lrsam1, Fez2, Slc25a15, SPDYE21, Resp18, Lif,
Hoxc8, Fscb, Fcna, Prickle1, DYNLT2, Smim44, Gm527, Ero1b, Boll, Casp14, Slc25a20, Nsmce3, Naa20, Kprp, Prr29, Rbm12b1, Clasp1, Ormdl3, Spire2, Tpm1, OR7A17, Tigit, Gmeb2, SPINK9, Smim10l3,
Krt17, Abca2, Cnnm1, Arf3, Ccl3, Mmp12, Alg9, Lbx1, Mapk13, Cops4, Cd63, DEFB107A, Trp53rkb, Dpep1, Ephb4, Ankib1, Dzip1, Dipk1b, Gins1, Ak1, Hnrnpl, Fibin, Wfdc1, Rrad, Ufsp1,
Ttr, Slc2a9, Pou2af2, Or5d18, Pou2f2, Gpcpd1, Tmed4, Ndufa9, Zc3h4, Nptn, Ermard, Ptges2, Wasf2, Dido1, Gipc1, Fkbp14, Apex2, Elavl2, Nup85, Trim15, Timm8a1, Lrrc18, Slc25a44, Cwh43, Cpe,
Mrps18c, Phlda2, Tcf20, Zfp212, Rp1l1, Psme2, Baiap2l2, Fbxo6, Rdh16, KRTAP4-5, Tefm, Col17a1, Tma7, Nphp3, Icosl, H2bc13, Gsx2, Usp25, Il1rapl1, Bcl6b, Pmp22, Sdad1, Ercc4, Mbd4, Flt1,
Foxa2, Clxn, Polr2i, Lypd3, Slc5a6, Efhd2, Ceacam19, Tmem179, Kng1, Foxp3, Arhgap36, Lrrtm1, Pfkl, Tet3, Stum, Tapbpl, Rassf8, Scrg1, Rnf26, Fbxo16, Tmem74, SLC22A9, Cdkn2b, Serpinb6a, CYP4F2,
Rabgap1, Itgb5, Gpr17, Fam177a, SLCO1B1, Abt1, Pdlim5, Ntan1, P4hb, Mmp16, Mettl25, OR4C45, LCE7A, Prrx1, Parpbp, Ppp1r16b, Stxbp5l, Bgn, Arc, ZG16B, Dennd1b, Kcnk3, Cep295, Ryr3, Supt5,
Alg10, Trim8, Trnt1, KHDC1L, Taok2, Tbc1d22a, Shbg, Cherp, Catsperg2, REG1B, Elp5, Ccdc125, Clcn7, Gabarapl1, Scn11a, Nyap1, Fbxw10, Prdm11, Scp2d1, Dpysl2, Tlcd5, Paqr5, Ang, Fau, Wdr83os,
Cdh26, Tbxa2r, Pkd1, Cndp1, Smim46, Prlh, Slc5a2, Ppp3r2, Il1f10, Prdm6, Cd72, Npr2, Pabpc5, Or6n2, Lce1m, Polr1b, Cd300lf, Rapgef1, Ptafr, Grm3, C1qtnf1, Atp12a, Reps1, Fcamr, Zcchc17,
Slc25a23, Retreg3, Guk1, Ahsp, Rom1, Mrps15, Lrrc10, Fzd7, CORO7-PAM16, Sltm, Plch2, Abca5, Psd3, Tlr9, Hes3, Fcmr, Ppy, Csf1, Ralgds, S100a5, Tk2, Acmsd, Ccdc8, Etf1, Helq,
Hmgcr, Inip, Or4d6, Mrpl20, Lingo1, Card6, Slc38a4, Cib2, Klhl34, Cybrd1, Bmp1, Eif3i, Tspo2, Ppp1r36, Heyl, Fshr, Fem1c, Tmt1a, Gzmb, Kcna5, Abhd16b, Enpep, Sh3kbp1, Fmod, Eif1ax,
Was, Lrrc52, FAM9B, Bex2, Coa4, Dbndd1, Rad51b, Adam17, Naprt, Ttc27, Ptrh1, Ucn2, Hnrnpu, Edn2, CNTNAP3C, C1qtnf4, Irgm1, Capn11, Nectin3, Epha5, Gdnf, S100a14, Synm, Ap1s3, Rgs9bp,
Armcx5, S100a4, Gnl2, Frmd7, Vps13b, Pabpc1l, Slc6a2, Abi3bp, Tex13b, Or11h4, Gprc5a, Cdx4, Hnrnpm, Pou3f2, Cavin1, Zfhx3, Bag2, Rlbp1, Col25a1, Gnai3, Crbn, Ptpn12
